Organism: Homo sapiens
Source: Enrichr library Virus-Host PPI P-HIPSTer 2020
Set type: human proteins that interact, or are predicted to interact, with a virus or viral protein
Resource: http://phipster.org/

Genes (24):
- APP (amyloid beta precursor protein)
- BAG3 (BAG cochaperone 3)
- BRCA1 (BRCA1 DNA repair associated)
- CTNNB1 (catenin beta 1)
- ELAVL1 (ELAV like RNA binding protein 1)
- FN1 (fibronectin 1)
- GRB2 (growth factor receptor bound protein 2)
- GSK3B (glycogen synthase kinase 3 beta)
- ITGA4 (integrin subunit alpha 4)
- PFAS (phosphoribosylformylglycinamidine synthase)
- RB1 (RB transcriptional corepressor 1)
- RBL1 (RB transcriptional corepressor like 1)
- RBL2 (RB transcriptional corepressor like 2)
- SFN (stratifin)
- SIRT1 (sirtuin 1)
- SUMO2 (small ubiquitin like modifier 2)
- TP53 (tumor protein p53)
- VHL (von Hippel-Lindau tumor suppressor)
- YWHAB (tyrosine 3-monooxygenase/tryptophan 5-monooxygenase activation protein beta)
- YWHAE (tyrosine 3-monooxygenase/tryptophan 5-monooxygenase activation protein epsilon)
- YWHAG (tyrosine 3-monooxygenase/tryptophan 5-monooxygenase activation protein gamma)
- YWHAH (tyrosine 3-monooxygenase/tryptophan 5-monooxygenase activation protein eta)
- YWHAQ (tyrosine 3-monooxygenase/tryptophan 5-monooxygenase activation protein theta)
- YWHAZ (tyrosine 3-monooxygenase/tryptophan 5-monooxygenase activation protein zeta)

Gene set: Sagiyama virus full_polyprotein 1..2467 (gene: nsP1234)
